# mafa

Organism: Homo sapiens
Source: Harmonizome dataset GeneRIF Biological Term Annotations
Set type: biological term
Association: gene-biological term associations from literature-supported statements describing functions of genes
Measurement: association by literature curation

v-maf avian musculoaponeurotic fibrosarcoma oncogene homolog A. MAFA is a transcription factor that binds RIPE3b, a conserved enhancer element that regulates pancreatic beta cell-specific expression of the insulin gene (INS; MIM 176730) (Olbrot et al., 2002 [PubMed 12011435]).[supplied by OMIM, Mar 2008] (NCBI Entrez Gene Database, 389692)

Genes (13):
ATF2, FOXA2, G6PC2, GPX1, KLRG1, MAFA, MAFB, MAPK14, NEUROD1, NKX6-1, PAX4, PDX1, PPARG
